# congenital muscular dystrophy-dystroglycanopathy type A1

Organism: Drosophila melanogaster
Source: Alliance of Genome Resources disease annotations
Evidence codes: IEA electronic annotation

A congenital muscular dystrophy-dystroglycanopathy type A that has material basis in homozygous or compound heterozygous mutation in POMT1 on 9q34.13.

Associated genes (1):
- rt (rotated abdomen): implicated, CEC (P{hsneo}rt<P>|Df(3L)ED4470) PMID:18385336; CEA (P{hsneo}rt<P>) PMID:18385336; CEA (P{hsneo}rt<P>|Df(3L)ED4470) PMID:18385336 | implicated via orthology, IEA based on POMT1 (Hsa)

Identifier: DOID:0111237
Synonyms: cerebroocular dysplasia-muscular dystrophy syndrome; COD-MD syndrome; congenital muscular dystrophy dystroglycanopathy with brain and eye anomalies, type A1; HARD syndrome; hydrocephalus, agyria, and retinal dysplasia; MDDGA1
Parent terms: is a congenital muscular dystrophy-dystroglycanopathy type A
